Cell type: squamous intermediate epithelia, urethra female
Species: Homo sapiens
Database: Human Reference Atlas ASCT+B tables
Located in: female urethral meatus
Organ: urethra female
References: DOI: 10.1002/path.5751

Gene markers (3):
CXCL14, KRT14, KRT6A
